Organism: Sus scrofa
Source: Gene Ontology annotations
Aspect: cellular component
Evidence codes: IBA biological aspect of ancestor; IEA electronic annotation

Genes annotated directly (3):
- RNASEH2B: part of, IEA; IBA
- RNASEH2C: part of, IEA; IBA
- RNASEH2A: part of, IBA; IEA

GO term: ribonuclease H2 complex
A protein complex that possesses ribonuclease H activity, in which the catalytic subunit is a member of the RNase H2 (or HII) class. For example, in Saccharomyces the complex contains Rnh201p, Rnh202p and Rnh203p.
Identifier: GO:0032299
Synonyms: RNase H2 complex
Parent terms: is a intracellular protein-containing complex; is a catalytic complex
